PSEUDOHYPOPARATHYROIDISM, TYPE IB
Homo sapiens, DisGeNET, all sources

UMLS: C1864100
Class: Disease or Syndrome

Score 0.3 or more (2):
- GNAS (GNAS complex locus)
- STX16 (syntaxin 16)

Score 0.1 to 0.3 (1):
PTH

Score below 0.1, mostly text-mined (10):
- PTHLH (parathyroid hormone like hormone)
- ASAH1 (N-acylsphingosine amidohydrolase 1)
- GHRH (growth hormone releasing hormone)
- PTH1R (parathyroid hormone 1 receptor)
- REN (renin)
- SOX3 (SRY-box transcription factor 3)
- PHPT1 (phosphohistidine phosphatase 1)
- COASY (Coenzyme A synthase)
- WDR20 (WD repeat domain 20)
- PTRH1 (peptidyl-tRNA hydrolase 1 homolog)
